# constitutive protein ectodomain proteolysis

Organism: Homo sapiens
Source: Gene Ontology annotations
Aspect: biological process
Evidence codes: IDA direct assay

The proteolytic cleavage of transmembrane proteins and release of their ectodomain that occurs constantly, regardless of environmental conditions or demands.

Genes annotated directly (1):
- ADAM10 (ADAM metallopeptidase domain 10): involved in, IDA PMID:12714508

Identifier: GO:0051089
Parent terms: is a membrane protein ectodomain proteolysis
